Organism: Homo sapiens
Source: miEAA, miRTarBase mature

microRNAs (11):
hsa-let-7a-5p, hsa-let-7b-5p, hsa-let-7d-5p, hsa-let-7e-5p, hsa-miR-125b-5p, hsa-miR-15a-3p, hsa-miR-23b-3p, hsa-miR-590-3p, hsa-miR-744-5p, hsa-miR-877-3p, hsa-miR-98-5p

microRNA set: DHX57
